GO term: glutathione gamma-glutamate hydrolase
Species: Xenopus laevis
Database: Gene Ontology annotations
Description: Catalysis of the reaction: glutathione + H2O = L-cysteinylglycine + L-glutamate.
Identifier: GO:0036374
Synonyms: glutathione hydrolase activity
Parent terms: is a omega peptidase activity; is a threonine-type peptidase activity
Aspect: molecular function
Evidence codes: IEA electronic annotation

Genes annotated directly: enables, IEA (7):
ggt1.L, ggt1.S, ggt5.L, ggt5.S, ggt7.L, ggt7.S, XB5764007.L
